PMC9538974-JCB 202111137 TableS3.xlsx-AD16 EX527 Down Genes GO BP-Unnamed 66
Homo sapiens, Enrichr library Rummagene signatures

Study: PMC9538974
Set type: gene sets mined from supplementary tables of open-access papers
Resource: https://rummagene.com/

Labelled down (17):
- GDF7 (growth differentiation factor 7)
- ASPN (asporin)
- EGR3 (early growth response 3)
- JUNB (JunB proto-oncogene, AP-1 transcription factor subunit)
- PSME3 (proteasome activator subunit 3)
- ECM2 (extracellular matrix protein 2)
- RHOB (ras homolog family member B)
- ELANE (elastase, neutrophil expressed)
- HMOX1 (heme oxygenase 1)
- SFRP4 (secreted frizzled related protein 4)
- CALCRL (calcitonin receptor like receptor)
- CLU (clusterin)
- SKP2 (S-phase kinase associated protein 2)
- ATP1A2 (ATPase Na+/K+ transporting subunit alpha 2)
- NDUFAB1 (NADH:ubiquinone oxidoreductase subunit AB1)
- CXCL12 (C-X-C motif chemokine ligand 12)
- LIPE (lipase E, hormone sensitive type)
